# Distal luminal cell, Prostate

Organism: Mus musculus
Source: CellMarker 2.0
Tissue: Prostate
Condition: normal

Marker genes (1):
- Nkx3-1 (NK3 homeobox 1): review (PMID 34728312)

Papers: Heterogeneity and complexity of the prostate epithelium: New findings from single-cell RNA sequencing studies. Cancer letters 2021 (PMID 34728312)
